hair cell differentiation (GO:0035315)
Rattus norvegicus, miEAA, GO Annotations indirect mature

microRNAs (1):
- rno-miR-124-3p
